# Tlr4

Organism: Rattus norvegicus
Source: miEAA, miRTarBase mature

microRNAs (3):
rno-miR-27a-3p rno-miR-181c-5p rno-miR-199a-5p
